Organism: Mus musculus
Source: miEAA, GO Annotations indirect mature

microRNAs (1):
mmu-miR-34a-5p

microRNA set: positive regulation of antigen processing and presentation of peptide antigen via MHC class II (GO:0002588)
